# sacral vertebral transformation

Organism: Mus musculus (genes given as human orthologs)
Source: Harmonizome dataset MPO Gene-Phenotype Associations
Set type: phenotype
Association: gene-phenotype associations from phenotyping studies of knockout mice
Measurement: association by various assays depending on phenotype

homeotic transformation of any sacral vertebrae to adopt the fate of another vertebrae (Mammalian Phenotype Ontology, MP_0004617)

Genes (14):
ACVR2B, ASXL2, FGFR1, HOXA10, HOXA11, HOXC8, HOXD11, HOXD9, KMT2A, NDRG2, PCGF2, RPL38, WNT3A, ZBTB16

Link: http://www.informatics.jax.org/searches/Phat.cgi?id=MP:0004617
